Organism: Homo sapiens
Source: ChEA3 tissue library, liver
Content: genes co-expressed with the factor in samples of this tissue

Co-expressed genes (300):
CTD-2526L21.3 FTHL17 TSPY13P CT47A10 CT47A2 CT47A3 CT47A4 CT47A5 CT47A8 CT47A9 RP11-335M9.1 CT45A8 NKX6-3 CCL26 RP11-467M13.3 OR51Q1 OR51I2 SFTPC RP11-570J4.1 RP11-63K6.5 SLC25A39P2 LL22NC03-30E12.10 SFTPA1 ABHD17AP4 OR51I1
U82695.5 RP11-59O2.1 RP11-639F1.2 AF003529.2 AC125238.3 AC090954.5 RP3-437C15.1 RP1-52J10.9 SERF1AP1 SSX2 ALDH7A1P4 C19orf84 OR13Z2P RP11-160N1.11 RP5-1068H6.1 RP11-397A15.4 HNRNPA3P3 LHX1 RP1-203P18.1 FATE1 TEX44 TMPRSS15 U82670.9 LA16C-360H6.2 RP1-159A19.3
CYP4F33P LCE3A MESTP4 PNMA3 XXBAC-B562F10.12 OR6B1 CTC-512J14.1 CT47A12 RP11-96L14.8 RPL6P5 RPL23AP6 OR51J1 SAMD7 ABCD1P2 RPL10L MRPL40P1 AC097533.1 CH17-39B16.2 KRT74 HSPB1P1 RP11-746P2.3 VN1R91P RPL39P3 RP11-90D4.4 RPL35AP
RPS4XP11 HS6ST1 GLUD2 TEKT2 CTB-23I7.3 ATP6V1G1P3 TRIB2 MTND1P28 DCDC2C RP11-357J22.1 RPS3AP1 AL109927.1 VTI1BP3 ELK2BP RP3-407E4.4 RP11-467L13.4 KPRP CHRND RPL27AP RP11-118N24.2 RP11-281O15.7 CSN2 SAGE2P AC016700.6 RHBG
GLRXP1 MPZ CYCSP51 HMGB1P18 PHYHIPL LSP1P3 PLD2 IGLVIVOR22-1 KRTAP10-2 RP11-40C6.2 RP11-569G9.7 THBS4 RP11-374M1.9 DSCR4 CACNB4 RANP4 KCNJ10 RP11-58O3.1 RP13-685P2.7 KLHL23 SAPCD1 OR52D1 UGGT1 ATP5PBP3 SLC6A10P
RPS7 GS1-600G8.4 COX17P1 OR1X5P NPB RP11-197B12.1 RP11-88H1.1 CT45A2 SALL4P7 GAPDHP22 MEX3A DCAF12L2 TARBP1 MYO18B OR2C1 ZFP57 ATP6V0CP1 RP11-846F4.10 RP11-583F2.6 WNT16 HMGN2P15 AC138028.1 AC005251.3 CETN1 DDX43P3
RP11-491H9.4 HDGFL1 IGFBPL1 RP1-180M12.1 RP1-138B7.4 RPS3AP44 RP11-492C2.1 RP11-58H15.3 RPL18AP3 LDOC1 CTB-88F18.2 RP11-17G11.1 DKK1 OR51B5 NT5C3B MRPS18CP6 AC005682.6 ANKRD33 DLX1 HSPE1P5 PLSCR5 RPL27A KASH5 MYCN COL22A1
U82671.8 AC093166.4 AC010468.1 RP11-347H15.5 RP11-1166P10.1 RP11-299H22.3 RP11-83M16.4 RPS3AP9 NPAS4 EFCAB8 AC066692.3 AIFM3 OR51K1P GPR119 CTA-21C21.1 RP11-395I6.1 PLCG1 AP000593.5 GLMP CTC-224D3.1 RP11-599J14.2 NPFF TEX13D THEM4 VMA21
HTATSF1 RBMXP2 ZSWIM5 RP11-274M17.1 RP11-153M7.1 MSH5 ST8SIA3 SLC4A1APP1 RP11-49C9.2 CPA5 ACP1 RP11-365D9.1 HNRNPA3P6 RP3-417G15.1 RPS4XP23 RP11-697E2.10 LL0XNC01-16G2.1 OR12D2 CPA1 AC006033.22 LCNL1 TIGD4 RSL24D1P3 SULT1C2 THSD7B
OLIG3 ARHGAP23P1 RHOBTB1 RP11-475I24.1 IGBP1P3 AC018641.7 H4C12 RP11-1033H12.3 GPR45 RP4-733B9.1 TSPY11P RP11-173D3.3 ENPP3 RP11-462B18.3 ZBTB12 EIPR1 TIMCC PABPC1L PELP1 MRPL3P1 PTCHD3P2 AC019097.7 CFAP73 OR13Z3P MYH3
RSL24D1P5 RP11-655G22.2 SFTPA2 SP5 ALLC PMF1 NAGPA RP11-231P20.6 AC079781.7 RP11-761N21.2 RP11-164A6.1 L3MBTL1 LRRC24 RP11-724O16.1 ATP6V1B1 PPFIA3 LRRC45 ANKRD66 EXOSC4 RPL14P3 SLC29A2 KLHL34 ZNF449 TBXT DHX35
AL590762.7 HVCN1 RBMS1 SOAT2 AC068134.10 POU2AF3 ZSCAN2 FANCG RP11-100G15.7 RP11-305M3.2 EEF1E1P1 RP11-235G24.2 B3GAT3 ZNRF3 MRPL30 SSR2 RP11-746P2.5 ATP5F1CP1 LCE1F RP11-452N17.1 MTND3P9 WDR6 AC004692.5 AC005517.3 ZNF467

Transcription factor: DMRTB1 (DMRT like family B with proline rich C-terminal 1)
